Organism: Mus musculus
Source: Gene Ontology annotations
Aspect: cellular component
Evidence codes: IBA biological aspect of ancestor

Genes annotated directly (1):
- Psmc3ip (proteasome (prosome, macropain) 26S subunit, ATPase 3, interacting protein): part of, IBA

GO term: DNA recombinase auxiliary factor complex
A protein complex that binds to a recombinase and incrseases its activity.
Identifier: GO:0120231
Synonyms: DNA recombinase accessory factor complex; DNA recombinase activator complex
Parent terms: is a enzyme activator complex
